Organism: Danio rerio
Source: Gene Ontology annotations
Aspect: molecular function
Evidence codes: ISS sequence or structural similarity

Genes annotated directly (1):
- uhrf1 (ubiquitin-like with PHD and ring finger domains 1): enables, ISS

GO term: histone H3K18 ubiquitin ligase activity
Catalysis of the transfer of a ubiquitin molecule to histone 3 at the lysine-18 residue.
Identifier: GO:0140248
Parent terms: is a histone H3 ubiquitin ligase activity
